# TP53RK IDG kinase ARCHS4 coexpression

Organism: Homo sapiens
Source: Enrichr library ARCHS4 IDG Coexp
Set type: genes whose expression correlates most with the named gene across public RNA-seq samples
Resource: http://amp.pharm.mssm.edu/archs4

Genes (299):
ABC14-864958H18.2, AC009237.8, AC011043.1, AC012354.8, AC024560.3, AC073109.2, AF131215.1, ANKRD20A5P, ARF5, ARL6IP6, ASZ1, ATP5F1B, ATP5PDP4, AURKAIP1, B3GALT2, B3GALT6, BBLN, BRD3, BTF3L4P2, C12orf56, C17orf100, C1orf35, C1QBP, CCDC169, CCNJ,
CCT4P2, CCT7, CD320, CDCA4, CDK5, CEP85, CFL1P1, CH17-264B6.3, CHIC2, CIBAR1P1, CLEC11A, CLTA, CNRIP1, COL24A1, COMMD1, COMTD1, COX5A, COX7A2, CREB3, CTA-246H3.11, CTNNAL1, CYC1, CYTL1, DCTPP1, DCUN1D5,
DENR, DISC1, DNAAF2, DNAJC1, DNAJC9, DND1P1, DPEP3, DPH7, DSTN, DTYMK, DUT, DYNC2H1, EBNA1BP2, EIF2B3, EIF3F, EIF4A3, EIF4BP2, EIF4EBP1, ELP5, EMC8, ENY2, EPDR1, ERCC1, ESD, ESX1,
EXOSC4, FADD, FAM216A, FANCM, FARSA, FBXO15, FBXW12, FCF1P2, FEN1, FIS1, FLYWCH2, FSD1L, FUNDC1, FXN, FXNP2, GADL1, GALR1, GAS1, GCAT, GIN1, GLRX2, GLRX3, GNAI3, GTF3A, GUSB,
H2BC16P, H3P6, H4C9, HACD1, HERC3, HIKESHI, HMGB2, HMGN2P41, HNRNPA1P7, HSD17B7, HSPBP1, IDH2, IDH3B, IGFL4, ILDR2, IMMP2L, IMP3, IMP4, ISCA2, JAGN1, JPT1, KB-226F1.4, KBTBD12, KCNN4, KLF1,
KLHDC2, LAGE3, LRRC63, LSM4, LZTFL1, MAF1, MAP1LC3B, MAPKAP1, MCAT, MED10, MED29, MED6, MED8, MGST3, MIF, MINPP1, MPLKIP, MPRIPP1, MRPL37, MRPL41, MRPS24, MRPS26, MRPS34, MTMR2, MYBL2,
NAA10, NCBP2AS2, NHLRC3, NOL7, NPAP1, NT5C, NUBP2, NUDC, NUDT8, NXT1, OR51J1, PAFAH1B3, PANK2, PBDC1, PDCD5, PDCD6, PDE1A, PEX2, PKMP5, POLD1, POLE2, POP4, PRELID1, PRORP, PRSS57,
PSMA7, PSMC1, PSMC1P1, PSMG1, PSPC1, PSPHP1, PTMAP1, PTP4A1, PXMP2, PXT1, PYCR3, QRICH1, RAB28, RANBP1, RANBP6, RBM14, RCCD1, RCE1, RDH14, RER1, REX1BD, RGSL1, RNF130, ROCK1P1, RP11-15K19.2,
RP11-170N16.2, RP11-261B23.2, RP11-317B17.3, RP11-3K24.1, RP11-424C20.2, RP11-438E8.2, RP11-453N18.1, RP11-4K3__A.3, RP11-546M4.1, RP11-561O4.1, RP11-574M7.1, RP11-613M10.8, RP11-641C17.4, RP11-697E2.6, RP11-726G23.12, RP11-749H20.3, RP11-80H5.5, RP4-641G12.3, RP9, RPL23AP65, RPL29, RPP25, RPRD1A, RPS2P1, RPS3P2,
RPS5P2, RPSAP53, RPUSD3, RSRC1, S1PR3, SARAF, SCAND1, SELENOH, SETMAR, SF3A3, SLBP, SLC25A15, SLC2A3P1, SLC39A3, SLX1A, SLX1B, SMIM1, SMIM10, SNRPB, SNRPD3, SPSB3, SRD5A1, SRSF2, ST8SIA6, STX8P1,
SUV39H2, SYCE3, SYS1, TAS2R1, TBCB, TFR2, THOC3, TIGD1, TIMM13, TIMM22, TMC3, TMED3, TMEM128, TMEM147, TMEM160, TMEM185A, TMEM205, TMEM218, TMEM42, TPGS2, TRAPPC5, TRMT2B, TTC36, UBQLNL, ULK4P1,
UQCRFS1P1, USP51, VAX2, VN1R7P, VN1R81P, WARS2, WDR18, WDR48, YIF1B, YWHAQ, ZIK1, ZNF117, ZNF232, ZNF426, ZNF471, ZNF549, ZNF574, ZNF593, ZNF706, ZNF764, ZNF8-ERVK3-1, ZNF81, ZNF878, ZNHIT2
